GO term: short-chain fatty acid metabolic process
Species: Macaca mulatta
Database: Gene Ontology annotations
Description: The chemical reactions and pathways involving a short-chain fatty acid. A short-chain fatty acid has an aliphatic tail containing fewer than 6 carbons.
Identifier: GO:0046459
Synonyms: short-chain fatty acid metabolism
Parent terms: is a fatty acid metabolic process
Child terms with annotated genes: butyrate metabolic process (1); short-chain fatty acid catabolic process (2); short-chain fatty acid biosynthetic process (1)
Aspect: biological process
Evidence codes: IEA electronic annotation

Genes annotated directly (1):
- CRAT (carnitine O-acetyltransferase): involved in, IEA

Further genes annotated to more specific terms (3):
LOC699486, ACADS, OXSM
